# brachydactyly type B2

Organism: Homo sapiens
Source: Rat Genome Database disease ontology annotations
Evidence codes: IAGP association of genotype and phenotype

A brachydactyly characterized by hypoplasia/aplasia of distal phalanges, distal symphalangism, fusion of carpal/tarsal bones, and partial cutaneous syndactyly that has material basis in mutations in the NOG gene on chromosome 17q22.

Genes annotated directly (1):
- NOG (noggin): IAGP from ClinVar; IAGP from OMIM; IAGP PMID:17668388; 1 more

Shown not to apply (1):
- NOG : no association, IAGP PMID:22529972

Identifier: DOID:0110975
Synonyms: BDB2
Parent terms: is a brachydactyly; is a genetic disease
